Disease: medulloblastoma
Species: Homo sapiens
Database: Alliance of Genome Resources disease annotations
Description: An infratentorial cancer that is located in the lower part of the brain and is a type of primitive neuroectodermal tumor.
Identifier: DOID:0050902
Synonyms: brain medulloblastoma; circumscribed arachnoidal cerebellar sarcoma; CNS PNET; CPNET; desmoplastic medulloblastoma; desmoplastic medulloblastomas
Parent terms: is a infratentorial cancer; is a Primitive Neuroectodermal Tumors
Child terms with annotated genes: childhood medulloblastoma (2)
Evidence codes: IAGP association of genotype and phenotype; IEA electronic annotation; IEP expression pattern

Associated genes (13):
- APC (APC regulator of Wnt signaling pathway): implicated, IAGP PMID:17238184
- CDK6 (cyclin dependent kinase 6): marker, IEP PMID:16314645
- GSTM1 (glutathione S-transferase mu 1): implicated, IAGP PMID:18952980
- GSTT1 (glutathione S-transferase theta 1): implicated, IAGP PMID:18952980
- IFNG (interferon gamma): implicated via orthology, IEA based on Ifng (Mmu)
- KDM4B (lysine demethylase 4B): marker, IEP PMID:19270706
- KDM4C (lysine demethylase 4C): marker, IEP PMID:19270706
- PDGFRA (platelet derived growth factor receptor alpha): marker, IEP PMID:25576913
- PTCH1 (patched 1): implicated via orthology, IEA based on Ptch1 (Mmu)
- SMO (smoothened, frizzled class receptor): implicated via orthology, IEA based on Smo (Mmu)
- SUFU (SUFU negative regulator of hedgehog signaling): implicated via orthology, IEA based on Sufu (Rno) | implicated, IAGP PMID:12068298; IAGP
- TP53 (tumor protein p53): marker, IEP PMID:11451203
- TSC2 (TSC complex subunit 2): implicated, IAGP PMID:11603814

Associated genes: implicated, IAGP (5):
- BRCA2 (BRCA2 DNA repair associated)
- CTNNB1 (catenin beta 1)
- ELP1 (elongator acetyltransferase complex subunit 1)
- GPR161 (G protein-coupled receptor 161)
- PTCH2 (patched 2)

Further genes annotated to more specific terms (2):
- DDX3X (DEAD-box helicase 3 X-linked)
- DDX3Y (DEAD-box helicase 3 Y-linked)
